temperature homeostasis (GO:0001659)
Homo sapiens, miEAA, GO Annotations indirect mature

microRNAs (235):
hsa-miR-485-5p, hsa-miR-544a, hsa-miR-4441, hsa-miR-223-3p, hsa-miR-3928-5p, hsa-miR-4733-5p, hsa-miR-3124-3p, hsa-miR-106b-5p, hsa-miR-337-3p, hsa-miR-6779-5p, hsa-miR-190a-3p, hsa-miR-138-2-3p, hsa-miR-4684-5p, hsa-miR-365b-5p, hsa-miR-340-5p, hsa-miR-4282, hsa-miR-9-3p, hsa-miR-6833-3p, hsa-miR-499a-3p, hsa-miR-922, hsa-miR-4685-5p, hsa-miR-541-3p, hsa-miR-6792-5p, hsa-miR-183-5p, hsa-miR-1251-5p,
hsa-miR-877-3p, hsa-miR-4720-5p, hsa-miR-329-3p, hsa-miR-500b-3p, hsa-miR-935, hsa-miR-27b-3p, hsa-miR-3183, hsa-miR-6837-5p, hsa-miR-149-3p, hsa-miR-7108-3p, hsa-miR-127-5p, hsa-miR-618, hsa-let-7e-5p, hsa-miR-155-5p, hsa-miR-4753-3p, hsa-let-7b-5p, hsa-miR-499b-3p, hsa-miR-143-3p, hsa-miR-375-3p, hsa-miR-378a-5p, hsa-miR-200c-3p, hsa-miR-6088, hsa-miR-6769b-3p, hsa-miR-29b-3p, hsa-miR-186-3p,
hsa-miR-6760-5p, hsa-miR-98-5p, hsa-miR-8064, hsa-miR-5588-5p, hsa-miR-186-5p, hsa-miR-323a-3p, hsa-miR-423-3p, hsa-miR-6083, hsa-miR-1178-3p, hsa-miR-8052, hsa-miR-148a-3p, hsa-miR-4516, hsa-miR-410-5p, hsa-miR-222-3p, hsa-miR-135a-5p, hsa-miR-5585-3p, hsa-miR-371b-3p, hsa-miR-520g-3p, hsa-miR-132-3p, hsa-miR-100-3p, hsa-miR-20b-5p, hsa-miR-526a-5p, hsa-miR-8485, hsa-miR-5681a, hsa-miR-181a-5p,
hsa-miR-887-5p, hsa-miR-153-3p, hsa-miR-130b-3p, hsa-miR-6785-5p, hsa-miR-1256, hsa-miR-450a-1-3p, hsa-miR-4804-3p, hsa-let-7c-5p, hsa-miR-7151-3p, hsa-miR-642a-5p, hsa-miR-196a-5p, hsa-miR-5000-5p, hsa-miR-20a-5p, hsa-miR-4799-3p, hsa-miR-6715a-3p, hsa-miR-6806-3p, hsa-miR-3122, hsa-miR-5011-5p, hsa-miR-193a-3p, hsa-miR-4279, hsa-miR-130a-3p, hsa-miR-7158-5p, hsa-miR-34b-3p, hsa-miR-107, hsa-miR-7106-5p,
hsa-miR-335-5p, hsa-miR-17-5p, hsa-miR-942-5p, hsa-miR-3123, hsa-miR-4720-3p, hsa-miR-6845-3p, hsa-miR-6788-5p, hsa-miR-21-5p, hsa-miR-21-3p, hsa-miR-15b-5p, hsa-miR-5581-3p, hsa-miR-519b-5p, hsa-miR-6878-5p, hsa-miR-7113-5p, hsa-miR-1273h-5p, hsa-miR-4524a-3p, hsa-miR-615-3p, hsa-miR-30b-3p, hsa-miR-6754-5p, hsa-miR-485-3p, hsa-miR-874-3p, hsa-miR-425-3p, hsa-miR-7110-3p, hsa-miR-486-5p, hsa-miR-4775,
hsa-miR-4311, hsa-miR-1-3p, hsa-miR-132-5p, hsa-miR-23a-3p, hsa-miR-34a-5p, hsa-miR-654-5p, hsa-miR-4668-5p, hsa-miR-27a-3p, hsa-miR-593-5p, hsa-miR-124-5p, hsa-miR-376a-3p, hsa-miR-4756-3p, hsa-miR-518f-5p, hsa-miR-3913-5p, hsa-miR-4770, hsa-miR-2276-5p, hsa-miR-519d-3p, hsa-miR-1277-5p, hsa-miR-3199, hsa-miR-365a-5p, hsa-miR-548n, hsa-miR-562, hsa-miR-3925-5p, hsa-miR-130b-5p, hsa-miR-520g-5p,
hsa-miR-6134, hsa-miR-30c-1-3p, hsa-miR-31-3p, hsa-miR-1228-3p, hsa-miR-182-5p, hsa-miR-106a-5p, hsa-miR-106b-3p, hsa-miR-125b-5p, hsa-miR-421, hsa-miR-339-3p, hsa-miR-519a-5p, hsa-miR-92a-3p, hsa-miR-124-3p, hsa-miR-3689b-3p, hsa-miR-6513-5p, hsa-miR-96-5p, hsa-miR-8087, hsa-miR-29b-1-5p, hsa-miR-148b-3p, hsa-miR-520h, hsa-miR-6089, hsa-miR-4659a-3p, hsa-miR-15a-5p, hsa-miR-892b, hsa-miR-6789-3p,
hsa-miR-6871-3p, hsa-miR-6807-5p, hsa-miR-539-3p, hsa-miR-1229-3p, hsa-miR-32-3p, hsa-miR-6780a-5p, hsa-miR-135b-5p, hsa-miR-4768-5p, hsa-miR-1234-3p, hsa-miR-4723-3p, hsa-miR-383-3p, hsa-miR-1181, hsa-miR-523-5p, hsa-miR-3941, hsa-miR-362-3p, hsa-miR-3689a-3p, hsa-miR-34c-3p, hsa-miR-517-5p, hsa-miR-200a-3p, hsa-miR-6799-5p, hsa-miR-3177-5p, hsa-miR-6892-3p, hsa-miR-370-3p, hsa-miR-6872-3p, hsa-miR-93-5p,
hsa-miR-30c-2-3p, hsa-miR-7111-3p, hsa-miR-1288-5p, hsa-miR-4438, hsa-miR-3689c, hsa-miR-1253, hsa-let-7a-5p, hsa-miR-4524b-3p, hsa-miR-4728-5p, hsa-miR-4778-3p, hsa-miR-324-5p, hsa-miR-6875-3p, hsa-miR-6809-3p, hsa-miR-518e-5p, hsa-miR-1271-5p, hsa-miR-6793-3p, hsa-miR-6762-3p, hsa-miR-520c-5p, hsa-let-7c-3p, hsa-miR-519a-3p, hsa-miR-603, hsa-miR-215-3p, hsa-miR-520c-3p, hsa-miR-518d-5p, hsa-miR-4270,
hsa-miR-6883-5p, hsa-miR-519c-5p, hsa-miR-4659b-3p, hsa-miR-9-5p, hsa-miR-941, hsa-miR-193b-3p, hsa-miR-1-5p, hsa-miR-4789-3p, hsa-miR-522-5p, hsa-miR-125a-5p
